# familial lipoprotein lipase deficiency

Organism: Mus musculus
Source: Rat Genome Database disease ontology annotations
Evidence codes: IAGP association of genotype and phenotype; ISO sequence orthology

A familial hyperlipemia characterized by a deficiency of the enzyme lipoprotein lipase and the subsequent build up of chylomicrons and increased plasma concentration of triglycerides.

Genes annotated directly (3):
- Apoc2 (apolipoprotein C2): ISO from CTD
- Lpl (lipoprotein lipase): IAGP from MouseDO; ISO from CTD; ISO from OMIM; 5 more
- Phkg2 (phosphorylase kinase, gamma 2 (testis)): ISO from ClinVar PMID:25266922

Further genes annotated to more specific terms (1):
- Gpihbp1 (GPI-anchored HDL-binding protein 1)

Identifier: DOID:14118
Synonyms: Burger Grutz Syndrome; Burger-Grutz syndromes; C-II Anapolipoproteinemia; C-II anapolipoproteinemias; Essential Familial Hyperlipemia; essential familial hyperlipemias
Parent terms: is a autosomal recessive disease; is a familial chylomicronemia syndrome; is a Hyperlipoproteinemias
Child terms with annotated genes: familial GPIHBP1 deficiency (1); Familial Hyperchylomicronemia Syndrome (1)
